Compound: SB-390526
Species: Homo sapiens
Database: Probes & Drugs

Targets (10):
- ACVR1 (activin A receptor type 1): inhibitor; biochemical pActivity 5.87
- DYRK1A (dual specificity tyrosine phosphorylation regulated kinase 1A): inhibitor; biochemical pActivity 7.04
- GSK3A (glycogen synthase kinase 3 alpha): biochemical pActivity 6.87
- GSK3B (glycogen synthase kinase 3 beta): biochemical pActivity 6.87
- PIK3CD (phosphatidylinositol-4,5-bisphosphate 3-kinase catalytic subunit delta): inhibitor; biochemical pActivity 8.0
- PIK3CG (phosphatidylinositol-4,5-bisphosphate 3-kinase catalytic subunit gamma): inhibitor; biochemical pActivity 5.98
- PRKX (protein kinase cAMP-dependent X-linked catalytic subunit): inhibitor; biochemical pActivity 7.52
- PSMC3 (proteasome 26S subunit, ATPase 3): inhibitor; biochemical pActivity 5.86
- RIPK3 (receptor interacting serine/threonine kinase 3): inhibitor; biochemical pActivity 5.79
- SLK (STE20 like kinase): inhibitor; biochemical pActivity 6.0
